Disease: developmental disorder of mental health
Species: Xenopus laevis
Database: Alliance of Genome Resources disease annotations
Description: A disease of mental health that occur during a child's developmental period between birth and age 18 resulting in retarding of the child's psychological or physical development.
Identifier: DOID:0060037
Parent terms: is a disease of mental health
Child terms with annotated genes: specific developmental disorder (1172); pervasive developmental disorder (163)
Further genes annotated only to more specific terms: 1273
Evidence codes: IEA electronic annotation

Associated genes (8):
- capza2.L (capping actin protein of muscle Z-line subunit alpha 2 L homeolog): implicated via orthology, IEA based on CAPZA2 (Hsa)
- runx3.L (RUNX family transcription factor 3 L homeolog): implicated via orthology, IEA based on RUNX3 (Hsa)
- runx3.S (RUNX family transcription factor 3 S homeolog): implicated via orthology, IEA based on RUNX3 (Hsa)
- tacr1.L (tachykinin receptor 1 L homeolog): implicated via orthology, IEA based on TACR1 (Hsa)
- capza2.S (capping actin protein of muscle Z-line subunit alpha 2 S homeolog): implicated via orthology, IEA based on CAPZA2 (Hsa)
- ndufs7.S (NADH:ubiquinone oxidoreductase core subunit S7 S homeolog): implicated via orthology, IEA based on NDUFS7 (Hsa)
- ndufs7.L (NADH:ubiquinone oxidoreductase core subunit S7 L homeolog): implicated via orthology, IEA based on NDUFS7 (Hsa)
- tacr1.S (tachykinin receptor 1 S homeolog): implicated via orthology, IEA based on TACR1 (Hsa)
